Organism: Homo sapiens
Source: Enrichr library CellMarker 2024
Set type: marker genes of a cell type
Resource: http://bio-bigdata.hrbmu.edu.cn/CellMarker/

Genes (14):
CD5, VCAM1, NT5E, MME, PECAM1, FUT4, ITGA6, CD14, ITGB1, ICAM1, TFRC, CD44, CD72, THY1

Set: Mesoderm Cell Germ Human
